Set: Znf FYVE
Species: Homo sapiens
Database: Enrichr library Pfam InterPro Domains
Set type: genes whose proteins contain a domain or belong to a family
Resource: ftp://ftp.ebi.ac.uk/pub/databases/interpro/

Genes (26):
- EEA1 (early endosome antigen 1)
- FGD1 (FYVE, RhoGEF and PH domain containing 1)
- FGD2 (FYVE, RhoGEF and PH domain containing 2)
- FGD3 (FYVE, RhoGEF and PH domain containing 3)
- FGD4 (FYVE, RhoGEF and PH domain containing 4)
- FGD6 (FYVE, RhoGEF and PH domain containing 6)
- FYCO1 (FYVE and coiled-coil domain autophagy adaptor 1)
- HGS (hepatocyte growth factor-regulated tyrosine kinase substrate)
- IPR000306
- MTMR3 (myotubularin related protein 3)
- MTMR4 (myotubularin related protein 4)
- PIKFYVE (phosphoinositide kinase, FYVE-type zinc finger containing)
- PLEKHF1 (pleckstrin homology and FYVE domain containing 1)
- PLEKHF2 (pleckstrin homology and FYVE domain containing 2)
- RBSN (rabenosyn, RAB effector)
- RUFY1 (RUN and FYVE domain containing 1)
- WDFY1 (WD repeat and FYVE domain containing 1)
- WDFY2 (WD repeat and FYVE domain containing 2)
- WDFY3 (WD repeat and FYVE domain containing 3)
- ZFYVE1 (zinc finger FYVE-type containing 1)
- ZFYVE16 (zinc finger FYVE-type containing 16)
- ZFYVE19 (zinc finger FYVE-type containing 19)
- ZFYVE21 (zinc finger FYVE-type containing 21)
- ZFYVE27 (zinc finger FYVE-type containing 27)
- ZFYVE28 (zinc finger FYVE-type containing 28)
- ZFYVE9 (zinc finger FYVE-type containing 9)
